Organism: Homo sapiens
Source: Harmonizome dataset PFOCR Pathway Figure Associations 2024
Set type: pathway
Association: protein-pathway associations extracted from figures in published literature
Measurement: association by literature curation

Genes (52):
ACKR3, C5, CBL, CCL11, CCL2, CCRL2, CPA3, CSF3, CXCL1, CXCL10, CXCL11, CXCL14, CXCL2, CXCL3, CXCR3, CXCR5, FBXO6, FCRL2, FOXP3, GPX7, HDC, HLA-DRA, IFIT1, IFIT3, IL17F,
IL17RE, IL31, IL31RA, IL36A, IL36RN, IL38, ISG15, LEF1, MAP3K1, MGAM, MME, MX1, NCR3, NFKB1, NOX1, OAS3, OASL, PTGS2, RNF31, RSAD2, SELE, TBXAS1, TLR9, TRAF3, TRAT1,
TRIM6, XCR1

Gene set: PMC11209433__F5
Interactions among genes involved in the type 1 interferon signaling pathway using STRING (Search Tool for the Retrieval of Interacting Genes/Proteins) (Pathway Figure Optical Character Recognition, )
Study: PMC11209433
Link: https://pfocr.wikipathways.org/figures/PMC11209433__F5.html
